Set: GOBP_NEGATIVE_REGULATION_OF_CYTOSOLIC_CALCIUM_ION_CONCENTRATION
Species: Homo sapiens
Database: MSigDB 2026.2.Hs, GO biological process
Description: negative regulation of cytosolic calcium ion concentration
Exact source: GO:0051481

Members (16):
- ATP1A2 (ATPase Na+/K+ transporting subunit alpha 2)
- ATP2B1 (ATPase plasma membrane Ca2+ transporting 1)
- CALCA (calcitonin related polypeptide alpha)
- CARTPT (CART prepropeptide)
- DRD2 (dopamine receptor D2)
- EPO (erythropoietin)
- GOT1 (glutamic-oxaloacetic transaminase 1)
- KCNA5 (potassium voltage-gated channel subfamily A member 5)
- KCNK3 (potassium two pore domain channel subfamily K member 3)
- MTNR1B (melatonin receptor 1B)
- NOS1 (nitric oxide synthase 1)
- OPRM1 (opioid receptor mu 1)
- RYR2 (ryanodine receptor 2)
- SLC8A1 (solute carrier family 8 member A1)
- SMAD3 (SMAD family member 3)
- TMBIM6 (transmembrane BAX inhibitor motif containing 6)
